microRNA set: Fam185a
Species: Mus musculus
Database: miEAA, miRTarBase mature

microRNAs (1):
mmu-miR-34b-5p
